Organism: Homo sapiens
Source: Human Phenotype Ontology gene annotations

Genes with this phenotype in their diseases (2):
- POLG (DNA polymerase gamma, catalytic subunit): mitochondrial DNA depletion syndrome 1 (OMIM:603041, 16/16)
- TYMP: mitochondrial DNA depletion syndrome 1 (OMIM:603041, 16/16)

Phenotype: Reduced tissue thymidine phosphorylase activity
Activity of thymidine phosphorylase (EC 2.4.2.4) in the tissues below the lower limit of normal. The activity can be measured in multiple tissues including leukocytes.
Identifier: HP:6000570
Synonyms: Reduced leukocyte thymidine phosphorylase activity
Parent terms: is a Abnormal tissue enzyme concentration or activity
